peptidyl-proline dioxygenase activity
Homo sapiens, Harmonizome dataset GO Molecular Function Annotations 2015

Catalysis of the reaction: peptidyl L-proline + 2-oxoglutarate + O2 = peptidyl hydroxy-L-proline + succinate + CO2. (Gene Ontology, GO_0031543)

Link: http://amigo.geneontology.org/amigo/term/GO:0031543
Set type: molecular function

Genes (13):
- EGLN1 (egl-9 family hypoxia inducible factor 1)
- EGLN2 (egl-9 family hypoxia inducible factor 2)
- EGLN3 (egl-9 family hypoxia inducible factor 3)
- OGFOD1 (2-oxoglutarate and iron dependent oxygenase domain containing 1)
- P3H1 (prolyl 3-hydroxylase 1)
- P3H2 (prolyl 3-hydroxylase 2)
- P3H3 (prolyl 3-hydroxylase 3)
- P4HA1 (prolyl 4-hydroxylase subunit alpha 1)
- P4HA2 (prolyl 4-hydroxylase subunit alpha 2)
- P4HA3 (prolyl 4-hydroxylase subunit alpha 3)
- P4HB (prolyl 4-hydroxylase subunit beta)
- PDIA2 (protein disulfide isomerase family A member 2)
- PDILT (protein disulfide isomerase like, testis expressed)
